MAPK13 (mitogen-activated protein kinase 13)
Homo sapiens, KEA3, Cheng.PPI library

Content: binding partners compiled by Cheng and colleagues

Interacting proteins (14):
- AKIP1 (A-kinase interacting protein 1)
- ANKLE2 (ankyrin repeat and LEM domain containing 2)
- ATF2 (activating transcription factor 2)
- EEF2K (eukaryotic elongation factor 2 kinase)
- FPR1 (formyl peptide receptor 1)
- GPX4 (glutathione peroxidase 4)
- MAP2K6 (mitogen-activated protein kinase kinase 6)
- MAP3K4 (mitogen-activated protein kinase kinase kinase 4)
- MAPK8IP2 (mitogen-activated protein kinase 8 interacting protein 2)
- MAPKAPK3 (MAPK activated protein kinase 3)
- MAPKAPK5 (MAPK activated protein kinase 5)
- MBP (myelin basic protein)
- PRKD1 (protein kinase D1)
- SMAD4 (SMAD family member 4)
